Organism: Homo sapiens
Source: miEAA, miRWalk GO mature

microRNAs (32):
hsa-miR-1-3p, hsa-miR-100-5p, hsa-miR-101-3p, hsa-miR-1226-3p, hsa-miR-124-3p, hsa-miR-1260b, hsa-miR-128-3p, hsa-miR-149-5p, hsa-miR-155-5p, hsa-miR-15b-5p, hsa-miR-16-5p, hsa-miR-181a-5p, hsa-miR-18a-3p, hsa-miR-192-5p, hsa-miR-193b-3p, hsa-miR-21-5p, hsa-miR-218-5p, hsa-miR-24-3p, hsa-miR-26b-5p, hsa-miR-27a-3p, hsa-miR-30a-5p, hsa-miR-30c-5p, hsa-miR-320a-3p, hsa-miR-324-5p, hsa-miR-335-5p,
hsa-miR-375-3p, hsa-miR-423-5p, hsa-miR-484, hsa-miR-7-5p, hsa-miR-744-5p, hsa-miR-877-3p, hsa-miR-92a-3p

microRNA set: GO0016024 cdp diacylglycerol biosynthetic process
